aggregated filamentous actin in cytoplasm
Schizosaccharomyces pombe, PomBase single-locus phenotype annotations

A physical cellular phenotype observed in the vegetative growth phase of the life cycle in which filamentous actin (F-actin) is present in the cytoplasm in the form of dense, irregularly shaped aggregates.

Identifier: FYPO:0005853
Synonyms: aggregated cytoplasmic F-actin; aggregated cytoplasmic filamentous actin; aggregated F- actin in cytoplasm; aggregated filamentous actin in cytoplasm during vegetative growth
Parent terms: is a abnormal actin cytoskeleton morphology during vegetative growth

Genes whose perturbation gives this phenotype (6):
- cdc12 (cytokinetic formin Cdc12): cdc12(FH1FH2-2) (partial_amino_acid_deletion, Overexpression, cell growth assay) PMID:12796476
- med18 (mediator complex subunit Med18): sep11-556 (unknown, Not assayed or wild type, microscopy) PMID:10392445
- med31 (mediator complex subunit Med31): sep10-412 (unknown, Not assayed or wild type, microscopy) PMID:10392445
- med8 (RNA polymerase II mediator complex subunit Med8): sep15-598 (unknown, Not assayed or wild type, microscopy) PMID:10392445
- skb15 (p21-activated protein kinase inhibitor Skb15): skb15+ (wild_type, Knockdown, microscopy) PMID:12764130
- spt8 (SAGA complex subunit Spt8): sep9-307 (partial_nucleotide_deletion, Not assayed or wild type, microscopy) PMID:10392445
